Organism: Caenorhabditis elegans
Source: Gene Ontology annotations
Aspect: biological process
Evidence codes: IBA biological aspect of ancestor; IEA electronic annotation; IGI genetic interaction; IMP mutant phenotype

Genes annotated directly (3):
- bmk-1 (Kinesin-like protein): involved in, IBA
- cls-1 (Protein CLASP-1): involved in, IGI with cls-2 PMID:22613359
- zyg-9 (Zygote defective protein 9): involved in, IMP PMID:12956952; IEA

Further genes annotated to more specific terms (13):
air-2, bir-1, cdc-14, cls-2, csc-1, cul-2, cyk-4, gpr-1, gpr-2, lin-5, spd-1, tac-1, zen-4

GO term: spindle elongation
The cell cycle process in which the distance is lengthened between poles of the spindle.
Identifier: GO:0051231
Parent terms: is a microtubule-based process; is a cell cycle process; part of spindle organization; part of nuclear chromosome segregation
Child terms with annotated genes: mitotic spindle elongation (13); meiotic spindle elongation (1)
